Organism: Drosophila melanogaster
Source: Alliance of Genome Resources curated wild-type expression

Genes expressed here (7):
- Antp (Antennapedia): (third instar larval stage, RNA in situ) PMID:6416828; (larval stage, northern) PMID:2879222
- mthl10 (methuselah-like 10): (embryonic stage 11, RNA in situ) PMID:22711569; (embryonic stage 13, RNA in situ) PMID:22711569; 1 more
- klu (klumpfuss): (third instar larval stage, RNA in situ) PMID:9272953; (third instar larval stage, in situ reporter) PMID:9272953
- js (jiangshi): (third instar larval stage, in situ reporter) PMID:35595239
- vg (vestigial): (embryonic stage 13, transcript expression) PMID:1752439; (embryonic stage 12, transcript expression) PMID:1752439; 3 more
- ds (dachsous): (third instar larval stage, in situ reporter) PMID:7601355
- Scr (Sex combs reduced): (larval stage, RNA in situ) PMID:2450726

Structure: humeral disc
Dorsal imaginal disc of the prothoracic segment that is the precursor of structures of the adult dorsal prothorax including the humerus.
Identifier: FBbt:00001777
Synonyms: dorsal prothoracic disc
Parent terms: is a dorsal thoracic disc; part of larval prothoracic segment
